Organism: Mus musculus
Source: Alliance of Genome Resources disease annotations
Evidence codes: IEA electronic annotation

Associated genes (1):
- Cry1 (cryptochrome circadian regulator 1): implicated via orthology, IEA based on CRY1 (Hsa)

Disease: delayed sleep phase syndrome
A sleep disorder characterized by an extreme evening preference, sleep-onset insomnia, and difficulty in awakening at the desired time.
Identifier: DOID:0111141
Synonyms: DSPD
Parent terms: is a advanced sleep phase syndrome
